# nuclear membrane organization

Organism: Dictyostelium discoideum
Source: Gene Ontology annotations
Aspect: biological process
Evidence codes: IBA biological aspect of ancestor

A process that is carried out at the cellular level which results in the assembly, arrangement of constituent parts, or disassembly of the nuclear inner or outer membrane.

Genes annotated directly (1):
- DDB_G0293138 (hypothetical protein): involved in, IBA

Further genes annotated to more specific terms (5):
- DDB_G0277133 (SNF7 family protein)
- DDB_G0283687 (RNA recognition motif-containing protein RRM)
- vps20 (SNF7 family protein)
- vps32 (SNF7 family protein)
- vps60 (SNF7 family protein)

Identifier: GO:0071763
Synonyms: nuclear membrane organisation
Parent terms: is a membrane organization; part of nuclear envelope organization
Child terms with annotated genes: nuclear membrane reassembly (5); mitotic nuclear membrane organization (1)
